# positive regulation of receptor internalization

Organism: Xenopus tropicalis
Source: Gene Ontology annotations
Aspect: biological process
Evidence codes: IBA biological aspect of ancestor; ISS sequence or structural similarity

Any process that activates or increases the frequency, rate or extent of receptor internalization.

Genes annotated directly (2):
- pick1 (protein interacting with PRKCA 1): involved in, IBA
- fmr1 (fragile X messenger ribonucleoprotein 1): acts upstream of or within, ISS

Identifier: GO:0002092
Synonyms: up regulation of receptor internalization; up-regulation of receptor internalization; upregulation of receptor internalization
Parent terms: is a regulation of receptor internalization; is a positive regulation of receptor-mediated endocytosis
Regulates: positively regulates receptor internalization
